Organism: Drosophila melanogaster
Source: FlyBase phenotype annotations (phenotypic class, or the anatomical structure affected)

Genes whose perturbation gives this phenotype (1):
- puc (puckered): puc<A251.1F3> (maternal effect, somatic clone) PMID:11311164

Phenotype: collar
Specialization of the chorion that forms the border of the operculum. The operculum opens during hatching by splitting of the eggshell along the collar.
Identifier: FBbt:00000044
Parent terms: is a chorionic specialization
